Enteroendocrine cells, Small intestine
Mus musculus, singleCellBase

Papers: Non-equivalence of Wnt and R-spondin ligands during Lgr5+ intestinal stem cell self-renewal | Intestinal Enteroendocrine Lineage Cells Possess Homeostatic and Injury-Inducible Stem Cell Activity | Human Intestinal Organoids Maintain Self-Renewal Capacity and Cellular Diversity in Niche-Inspired Culture Condition | Tracing the origin of adult intestinal stem cells
Tissue: Small intestine

Markers, PMID 28467820 (2):
Chga, Chgb

Markers, PMID 28686870 (9):
Cck, Chga, Chgb, Ghrl, Gip, Nts, Pyy, Sct, Zglp1

Markers, PMID 30526881 (2):
- Chga (chromogranin A)
- Neurod1 (neurogenic differentiation 1)

Markers, PMID 31092921 (1):
- Chga (chromogranin A)
